# Tryptophan

Organism: Homo sapiens
Source: Enrichr library MAGMA Drugs and Diseases
Set type: genes mapped to variants associated with a trait
Resource: https://github.com/nybell/drugsets/tree/main/DATA/GENESETS

Genes (9):
IDO1 GPR139 KYAT1 BAZ2B SLC22A2 SLC36A1 EHMT2 WARS2 CASR
